Organism: Homo sapiens
Source: ChEA3 tissue library, circulatory
Content: genes co-expressed with the factor in samples of this tissue

Co-expressed genes (299):
ADGRB3, RP1-102G20.2, CYP7B1, RPS12P5, PEG3, KLHL15, NEURL1B, SLC16A7, KCNK17, ENPEP, RHOU, CHL1, CNKSR3, AC110620.1, C7, SULT1C2, CHRM3, NIPSNAP3B, NLGN4X, REV3L, NFIA, KLF9, HMBOX1, VSTM4, ACSS3,
NFAT5, TBCAP2, SLC1A3, ZNF551, PPP1R17, FTOP1, ZNF154, ZNF708, AC002366.3, AGO3, ZNF506, GUCY1B1, GAS7, RP1-27C22.1, EBF1, ZBTB21, PTPRG, UBR3, SPARCL1, TIAM1, CCR1, DCLK1, ZNF136, AOC3, HIPK3,
TEX9, ZNF791, RP11-712L6.8, KCNIP2, ABCA10, RP11-813P10.1, ADAMTS19, PDE12, KLF8, PRDM5, RPS15AP6, ZNF100, C4orf36, OPHN1, PLA2G2A, PIK3R3, TGFBR3, HTRA4, LRRC58, PDE4D, AP000925.2, APOL4, ABCC9, APOL6, ACKR1,
ELF2, A2M, RASEF, ZNF445, TRDC, NTRK2, ZNF264, GRIK3, TDRD3, STK3, AC006461.2, RORA, RP11-139K1.2, RAB21, EPM2AIP1, TMPRSS11D, LONRF2, CD180, PPM1L, PITPNC1, RBMS1, MAGI2, PXDNL, GATM, ACACB,
RGMA, SYNE3, RP11-501M7.1, ZBTB20, NMTRQ-TTG12-1, ZNF347, ARID2, NHLRC2, DYRK1A, PPP1R1A, CDKL5, NFIB, SPDYE16, SZT2, ABCA8, ZNF529, CTD-2262B20.1, PALM2AKAP2, PCDHA4, OMG, PANK3, MAB21L4, SLC2A13, ITIH5, PRRG4,
STEAP4, ZNF808, ACSL1, LILRB5, TMEM170B, ZBTB43, CRYBG3, MTND4LP9, AC093642.5, RP11-9J18.1, DNM3, EDNRB, VSIG4, SNX2P2, SNRPGP3, PGAP1, ZNF37A, ACSM5, POU2F1, ZNF8, C8orf34, ZNRF2, LRRTM2, RP1-308E4.1, CCSER1,
EFCAB13, PLIN4, QKI, RRAGD, AK9, FDX1P1, ZNF611, MAFB, SNRPGP4, CYCSP4, CFL1P1, PTGER3, HECTD2, ZBTB10, MKLN1, SLC5A9, SLC25A16, TLCD4, SFT2D2, ANKRD10, MUC20, MRC1, PBX1, LRRC25, ZNF788P,
ZNF440, LILRA1, RP11-226E21.4, TC2N, CYSLTR1, KCNT2, CCDC30, TSHZ2, SSBP2, FAM135A, SPATA6, SPDYE5, RP11-30B1.1, SORCS1, SAV1, IGF1, GPX3, MORC4, OLA1P3, ATP10B, USP49, ZFP14, POLK, DNHD1, BLOC1S6,
SLC2A5, FAR2P2, TIMP4, DDHD1, KCNQ1, ZNF431, TMEM212, FNIP2, SPDYE2, AEBP2, CYB5R5, RP4-533D7.3, PROX1, CNTFR, ATAD2B, ZNF471, SCART1, ARHGAP5, ZFP36L1, RPL17P19, ZC3H11D, RP11-131K17.1, HIPK2, ENPP4, NUFIP2,
ALDH1L1, WNK1, SPTLC3, ZNF814, ZNF141, NDUFAF4P4, SLC35A3, TULP4, JAM2, RAMP3, TAOK1, FGB, RNGTTP1, LPP, ZNF383, SEMA6A, C6, SLMAP, SNX13, FAM241A, RDH16, ZNF800, ZBTB44, SOX5, DCLK3,
CHP2, COL6A6, TET1, FEM1B, CDH19, SCAND2P, CYP46A1, ATP9B, CERT1, ARID1B, SYT15, CCDC122, KANSL1L, TBC1D8B, POU5F2, HAPSTR1, RP11-777B9.5, LCLAT1, MYOM3, FGF13, RGS6, RP11-925D8.3, FTO, EPPIN, BIN2P1,
SIK2, SPON1, WDR7, PRKAR1A, HEYL, ITGAM, GABPB2, RPS16P5, RP11-153M7.3, ZNF385D, NANOGP5, LPIN1, MBNL3, KCNJ13, C11orf96, SOX6, ABCC6, BP-2189O9.2, AP3B2, PUS7L, S100B, GLUL, ADAMTS9, MGAT4C

Transcription factor: ZIM2 (zinc finger imprinted 2)
